Organism: Homo sapiens
Source: Enrichr library ClinVar 2025
Set type: genes associated with a disease
Resource: https://www.ncbi.nlm.nih.gov/clinvar/

Genes (10):
- CERS3 (ceramide synthase 3)
- COL17A1 (collagen type XVII alpha 1 chain)
- COL7A1 (collagen type VII alpha 1 chain)
- ITGB4 (integrin subunit beta 4)
- KRT14 (keratin 14)
- KRT17 (keratin 17)
- LAMC2 (laminin subunit gamma 2)
- NF1 (neurofibromin 1)
- TGM1 (transglutaminase 1)
- TYR (tyrosinase)

Gene set: ABNORMALITY OF THE SKIN
